Organism: Homo sapiens
Source: MSigDB 2026.2.Hs, Reactome pathways

Members (9):
GBP3, GBP4, GBP2, CASP4, CALM3, GBP1, CALM1, CALM2, SERPINB1

Set: REACTOME_CASP4_INFLAMMASOME_ASSEMBLY
CASP4 inflammasome assembly
Exact source: R-HSA-9948001
